Organism: Homo sapiens
Source: Human Phenotype Ontology gene annotations

Genes with this phenotype in their diseases (1):
- FGFR2 (fibroblast growth factor receptor 2): FGFR2-related bent bone dysplasia (ORPHA:313855, very frequent)

Further genes annotated to more specific terms (8):
COL1A1, HPGD, GALNT3, KL, IL1RN, TRPV6, SLCO2A1, FAM20C

Phenotype: Abnormal periosteum morphology
An anomalous structure of the periosteum, i.e., of the membrane that covers the outer surface of bones.
Identifier: HP:0030313
Parent terms: is a Abnormal skeletal morphology
Child terms with annotated genes: Metacarpal periosteal thickening (1); Periosteal thickening of long tubular bones (2); Periostosis (2); Subperiosteal bone formation (4); Periostitis (1)
